Set: GOBP_EMBRYONIC_BODY_MORPHOGENESIS
Species: Mus musculus
Database: MSigDB 2026.2.Mm, GO biological process
Description: embryonic body morphogenesis
Exact source: GO:0010172

Members (10):
- Gatad2a (GATA zinc finger domain containing 2A)
- Nckap1 (NCK-associated protein 1)
- Grem2 (gremlin 2, DAN family BMP antagonist)
- Zfp281 (zinc finger protein 281)
- Mab21l2 (mab-21-like 2)
- Ift122 (intraflagellar transport 122)
- Cdon (cell adhesion associated, oncogene regulated)
- Ofd1 (OFD1, centriole and centriolar satellite protein)
- Fuz (fuzzy planar cell polarity protein)
- Tfap2a (transcription factor AP-2, alpha)
